Structure: intrahepatic bile duct
Species: Mus musculus
Database: Alliance of Genome Resources curated wild-type expression
Identifier: EMAPA:36768
Parent terms: is a bile duct
Child terms with annotated genes: hepatic duct intrahepatic part (1); intrahepatic bile duct epithelium (15)
Aspect: anatomical structure

Genes expressed here (5):
- Igdcc4 (immunoglobulin superfamily, DCC subclass, member 4): (TS28, immunohistochemistry) PMID:29624127
- Afp (alpha fetoprotein): (TS23, immunohistochemistry) PMID:7525069
- Ctnnb1 (catenin beta 1): (TS26, immunohistochemistry) PMID:32886109
- Sox9 (SRY (sex determining region Y)-box 9): (TS23, immunohistochemistry) PMID:32886109
- Spp1 (secreted phosphoprotein 1): (TS28, immunohistochemistry) PMID:26926046

Further genes annotated to more specific terms (13):
- Anks6 (ankyrin repeat and sterile alpha motif domain containing 6)
- Cadm1 (cell adhesion molecule 1)
- Ccn1 (cellular communication network factor 1)
- Cdh1 (cadherin 1)
- Eppk1 (epiplakin 1)
- Hhex (hematopoietically expressed homeobox)
- Hnf1b (HNF1 homeobox B)
- Krt18 (keratin 18)
- Krt19 (keratin 19)
- Krt8 (keratin 8)
- Otc (ornithine transcarbamylase)
- Pkhd1 (polycystic kidney and hepatic disease 1)
- Yap1 (yes-associated protein 1)
